Organism: Homo sapiens
Source: ChEA3 tissue library, retina
Content: genes co-expressed with the factor in samples of this tissue

Co-expressed genes (300):
POTEB3, MTCO2P8, OR51H1, NME8, TAS2R40, CYP4A26P, RP3-521E19.3, RP13-238N7.2, TGM3, RSL24D1P2, SLC5A12, CTD-2126E3.5, CTB-95D12.1, RP5-837O21.8, AC010967.1, IL22RA2, OR4U1P, IGHV3OR16-10, RP11-463M14.1, RP11-751L19.1, TRIM43CP, OR52P2P, MTCO1P22, IL17A, RASIP1,
MTND2P22, RP11-726G23.12, IL2RB, RP11-548K12.1, TNFSF14, CASP5, ELOVL3, PLEKHG7, XIRP2, RP11-1113L8.6, MTND6P22, MYBPC2, RPSAP64, CASP1P2, MTCO3P5, SHC1P2, OR6C75, ADAD1, TPRG1, ICOS, MTCO2P18, ACSM4, MTND4LP2, HSPD1P3, REG1B,
AOC4P, RP11-461G12.2, RP11-457M11.6, SOX18, MTND4P33, RP11-77H9.1, FCRL6, LRRC53, FCRL4, CAGE1, AC107081.1, RP11-696N14.3, MTND4LP10, RP11-172C16.4, MTND3P3, AC079395.1, AC007204.3, AC004019.10, KIR2DS2, RP11-289I10.3, A1CF, CHTF8P1, AIF1, BTG4P1, IZUMO3,
RP11-812E19.10, RP11-1109M24.7, RP11-189G24.2, CCL3L1, HNRNPA1P1, SPINK8, MRPS18BP2, AC103563.7, CUBNP2, OR2L3, IGKV1D-37, HMGB3P11, EIF4A2P2, DEFB129, CTD-2160D9.1, MTND4P17, IGHVII-20-3, RP13-577H12.3, UBTFL11, IGKV2D-30, SPIN2A, OR55B1P, CCR5, TNFSF8, RP11-266L9.1,
TRIM51FP, RP11-81A1.8, OR6P1, MAGEA9B, FAM9B, RP11-347H15.5, BEND2, RP11-568G20.2, OR51F3P, SPACA5, RPL31P33, SRRM1P3, PDLIM1P3, AC007899.3, SOCS5P2, DDX6P1, RP3-358H7.1, KLK4, RPS2P45, MTND6P5, IGBP1P5, C11orf21, MMP13, MTND4P10, PRAMEF32P,
ADAM18, HSD3BP1, RP11-775E10.1, OR13F1, OR51A4, MTND2P14, RP11-1072N2.2, MTCO2P1, ANTXRL, RAET1E, RP11-864N7.1, MAGEA11, CLDN25, ATP8A2P3, CLEC1B, RP11-88E18.1, RP11-1217F2.19, RP11-226P1.1, CYLC1, TSGA13, LINC03041, PTPN7, EXD1, RP11-955H22.2, RP11-163O19.16,
OR4A2P, ADGRE3, AC016629.7, AC113618.2, RP11-344N17.15, RP13-157F18.2, SLC28A1, CLCN1, TRPV5, KLF3P2, RP11-760D2.13, RP11-401E5.2, MTND5P7, FTLP6, KRTAP21-4P, AXDND1, RP11-12A20.6, RP1-92C4.1, RP11-548K12.2, RP4-614C10.3, RP11-397G17.1, SPATA31C1, GAPDHP59, OR8U1, ANP32D,
AC097499.2, FAM27D1, OR7E105P, MTND3P7, AGMO, OR4A41P, OR10D3, AKAP17BP, KRTAP13-1, MTCO3P22, CIMAP2, OR5AM1P, MTND1P35, ARL2BPP6, MTND2P9, Z95114.7, LUZP4P1, OR2M7, SEMG2, OR4X1, RP11-343B22.2, USP24P1, IGKV5-2, CABYRP1, FPR2,
REG3G, VIL1, CD1B, OR6X1, GAPDHP15, FABP12P1, OR4C7P, MTCO2P17, MYO5BP1, HNRNPA3P2, CTD-3051L14.14, OR7E106P, IGLV2-33, NF1P6, RP11-576N17.4, CTD-2272G21.1, OR2S1P, BNIP3P35, RP11-812E19.13, SPATA31D3, GAPDHP53, CIBAR1P2, RP11-613F22.7, MTND6P12, RPEP2,
RP4-633H17.2, XXBAC-BPG637J10.3, SP7, DPEP2, TRAV8-7, RP11-146P2.1, RP13-644M16.3, OR2B11, KRTAP19-4, CFAP97D1, TRBV14, NF1P10, IGHVII-23-1, SLC2AXP1, OR5F2P, MIPEPP2, MTND4LP22, RP11-386M24.1, EEF1GP6, FSHB, RP11-169K19.1, RP11-72M10.2, OR10P1, CCL19, CTD-2117L12.3,
C8A, RP11-477J21.2, RP11-388E23.4, OR8H2, S100Z, SNRPGP11, GATA1, MTND4P26, RTL9, CDX2, RP4-710L4.2, AC005094.2, RP3-359N14.1, LY6G6C, KLHL2P1, OR10J1, MTND4P31, INGX, RP11-526D8.7, IGKV1D-33, CYP2C18, OR4A46P, LARP1P1, MARK2P11, RP11-365P13.6,
LA16C-60G3.7, RP4-742C19.12, OR10H5, IGKV1OR22-1, MTATP6P13, OR51A2, SPDYC, IQCF5, OR5D18, GS1-600G8.4, HMGB3P27, SPZ1, RP11-294L11.1, FRG2IP, SYF2P1, RP11-212J19.1, RP3-455E7.1, AC009480.4, RP11-132M7.2, OR5D14, MTND3P17, RP11-472E5.3, OR10X1, TXNP7, ERVW-2

Transcription factor: RFX6 (regulatory factor X6)
